phosphopyruvate hydratase activity
Candida tropicalis MYA-3404, Gene Ontology annotations

Catalysis of the reaction: 2-phospho-D-glycerate = phosphoenolpyruvate + H2O.

Identifier: GO:0004634
Synonyms: 2-phospho-D-glycerate-hydrolase activity
Parent terms: is a hydro-lyase activity
Aspect: molecular function
Evidence codes: IEA electronic annotation

Genes annotated directly (2):
- CTRG_04184 (enolase 1): enables, IEA
- ENO1 (phosphopyruvate hydratase): enables, IEA
